Organism: Rattus norvegicus
Source: Rat Genome Database disease ontology annotations
Evidence codes: IDA direct assay; IEP expression pattern; ISO sequence orthology

Genes annotated directly (53):
- Ager (advanced glycosylation end product-specific receptor): ISO PMID:22513366
- Apoc3 (apolipoprotein C3): ISO PMID:17957542
- C3 (complement C3): ISO PMID:21888025; ISO from CTD PMID:31182691
- Ccl2 (C-C motif chemokine ligand 2): severity, ISO PMID:8558841 | susceptibility, ISO PMID:15188361
- Ccl3 (C-C motif chemokine ligand 3): ISO PMID:18187931
- Ccr1 (C-C motif chemokine receptor 1): disease progression, ISO PMID:15153561
- Cd40 (CD40 molecule): treatment, ISO PMID:18566369; ISO PMID:19265127; ISO PMID:23799000
- Cd40lg (CD40 ligand): ISO PMID:11751940; ISO PMID:20726330 | treatment, ISO PMID:12632425; ISO PMID:13130474; ISO PMID:15693003
- Cfb (complement factor B): ISO PMID:10623824; ISO PMID:21893562; ISO PMID:3183062
- Cfh (complement factor H): ISO PMID:22171659
- Clu (clusterin): ISO PMID:9546356
- Col1a1 (collagen type I alpha 1 chain): ISO PMID:21354048; ISO PMID:7700025; ISO PMID:7723234
- Crp (C-reactive protein): ISO PMID:15692982; ISO PMID:17596285; ISO PMID:18852001
- Csf1 (colony stimulating factor 1): ISO PMID:17659436; ISO PMID:21885670
- Ctla4 (cytotoxic T-lymphocyte-associated protein 4): ISO PMID:15146424
- Egf (epidermal growth factor): ISO PMID:21354048
- Fas (Fas cell surface death receptor): ISO from CTD PMID:33632240
- Fcgr2a (Fc gamma receptor 2A): ISO PMID:15004265
- Fcgr2b (Fc gamma receptor 2B): ISO PMID:15681388
- Fcgr3a (Fc gamma receptor 3A): susceptibility, ISO PMID:17596285
- Ifng (interferon gamma): ISO PMID:22764573; ISO PMID:29925830; ISO from CTD PMID:31182691
- Il17a (interleukin 17A): treatment, ISO PMID:25129462
- Il18 (interleukin 18): ISO PMID:20980973
- Il1b (interleukin 1 beta): ISO PMID:20410215; ISO PMID:21641991
- Il1rn (interleukin 1 receptor antagonist): resistance, ISO PMID:20538031
- Itgam (integrin subunit alpha M): ISO PMID:21719445
- Jak1 (Janus kinase 1): ISO from CTD PMID:31182691
- Klkb1 (kallikrein B1): susceptibility, ISO PMID:19307730
- Mbl2 (mannose binding lectin 2): disease progression, ISO PMID:24850777
- Mir125a (microRNA 125a): IEP PMID:30972208
- Mmp2 (matrix metallopeptidase 2): ISO from CTD PMID:22479529
- Mmp9 (matrix metallopeptidase 9): ISO from CTD PMID:22479529
- Mpo (myeloperoxidase): susceptibility, ISO PMID:17896805
- Mtor (mechanistic target of rapamycin kinase): ISO PMID:17283580
- Muc20 (mucin 20, cell surface associated): ISO PMID:14565953
- Nr3c1 (nuclear receptor subfamily 3, group C, member 1): ISO PMID:17880936; ISO PMID:21509671
- Otub1 (OTU deubiquitinase, ubiquitin aldehyde binding 1): ISO PMID:22279542
- Pdcd1 (programmed cell death 1): ISO PMID:15352422; ISO PMID:15934088 | onset, ISO PMID:21041733
- RT1-Ba (RT1 class II, locus Ba): ISO PMID:12651073 | susceptibility, ISO PMID:12651073
- RT1-Db1 (RT1 class II, locus Db1): susceptibility, ISO PMID:12651073
- Sell (selectin L): ISO PMID:20512127
- Serping1 (serpin family G member 1): ISO from CTD PMID:4014294
- Snrpe (small nuclear ribonucleoprotein polypeptide E): treatment, IDA PMID:15494537
- Stat1 (signal transducer and activator of transcription 1): ISO from CTD PMID:31182691
- Stat4 (signal transducer and activator of transcription 4): ISO PMID:20980973
- Stat6 (signal transducer and activator of transcription 6): disease progression, ISO PMID:12874250
- Tlr7 (toll-like receptor 7): ISO PMID:19944565
- Tlr9 (toll-like receptor 9): ISO PMID:19578108; ISO PMID:20497632; ISO PMID:23467932 | severity, ISO PMID:17469139 | treatment, ISO PMID:21127878
- Tnf (tumor necrosis factor): ISO PMID:7750940
- Tnfrsf11b (TNF receptor superfamily member 11B): ISO PMID:21691937
- Tnfrsf1a (TNF receptor superfamily member 1A): ISO PMID:10906156 | severity, ISO PMID:19201910
- Tnfrsf1b (TNF receptor superfamily member 1B): treatment, ISO PMID:22674120; ISO PMID:22846145
- Vcam1 (vascular cell adhesion molecule 1): severity, ISO PMID:22788914

Shown not to apply (2):
- Crp : no association, ISO PMID:20039408
- Tlr9 : no association, ISO PMID:22787315

Disease: lupus nephritis
A glomerulonephritis that is characterized by inflammation of the kidneys resulting from systemic lupus erythematosus.
Identifier: DOID:0080162
Synonyms: Lupus Glomerulonephritides; Lupus Glomerulonephritis; Lupus Nephritides; SLE nephritis; Systemic Lupus Erythematosus with Nephritis
Parent terms: is a nephritis; is a glomerulonephritis; is a systemic lupus erythematosus
